Organism: Rattus norvegicus
Source: miEAA, miRBase Seed family mature

microRNAs (1):
rno-miR-139-3p

microRNA set: GGAGACG
